# peptidyl-serine phosphorylation (GO:0018105)

Organism: Mus musculus
Source: miEAA, GO Annotations indirect mature

microRNAs (287):
mmu-let-7b-5p, mmu-let-7d-5p, mmu-miR-101a-3p, mmu-miR-105, mmu-miR-106a-5p, mmu-miR-106b-5p, mmu-miR-10a-5p, mmu-miR-10b-5p, mmu-miR-1187, mmu-miR-1191a, mmu-miR-1192, mmu-miR-1195, mmu-miR-1198-5p, mmu-miR-1199-5p, mmu-miR-122-5p, mmu-miR-1224-5p, mmu-miR-124-3p, mmu-miR-124-5p, mmu-miR-125b-5p, mmu-miR-1264-3p, mmu-miR-128-3p, mmu-miR-129-1-3p, mmu-miR-129-2-3p, mmu-miR-129-5p, mmu-miR-130a-3p,
mmu-miR-130b-3p, mmu-miR-132-3p, mmu-miR-133a-3p, mmu-miR-136-5p, mmu-miR-140-5p, mmu-miR-141-3p, mmu-miR-143-3p, mmu-miR-144-3p, mmu-miR-145a-5p, mmu-miR-146a-3p, mmu-miR-146a-5p, mmu-miR-146b-5p, mmu-miR-148a-3p, mmu-miR-148b-3p, mmu-miR-149-5p, mmu-miR-150-5p, mmu-miR-151-5p, mmu-miR-152-3p, mmu-miR-155-5p, mmu-miR-15a-5p, mmu-miR-16-5p, mmu-miR-17-5p, mmu-miR-181a-5p, mmu-miR-181b-5p, mmu-miR-181c-5p,
mmu-miR-181d-5p, mmu-miR-182-5p, mmu-miR-185-5p, mmu-miR-186-5p, mmu-miR-188-5p, mmu-miR-1896, mmu-miR-18a-5p, mmu-miR-18b-5p, mmu-miR-1904, mmu-miR-190a-5p, mmu-miR-1936, mmu-miR-1938, mmu-miR-194-5p, mmu-miR-1946a, mmu-miR-1946b, mmu-miR-1948-3p, mmu-miR-1955-3p, mmu-miR-195a-5p, mmu-miR-1964-5p, mmu-miR-196a-5p, mmu-miR-196b-5p, mmu-miR-1971, mmu-miR-1981-5p, mmu-miR-199a-3p, mmu-miR-199b-3p,
mmu-miR-19a-3p, mmu-miR-19b-3p, mmu-miR-1a-3p, mmu-miR-1b-5p, mmu-miR-200a-3p, mmu-miR-200b-3p, mmu-miR-200c-3p, mmu-miR-203-3p, mmu-miR-204-5p, mmu-miR-205-5p, mmu-miR-206-3p, mmu-miR-20a-5p, mmu-miR-20b-5p, mmu-miR-210-3p, mmu-miR-211-5p, mmu-miR-212-3p, mmu-miR-212-5p, mmu-miR-214-3p, mmu-miR-217-5p, mmu-miR-219a-5p, mmu-miR-21a-5p, mmu-miR-223-3p, mmu-miR-23a-3p, mmu-miR-24-3p, mmu-miR-26a-5p,
mmu-miR-27a-3p, mmu-miR-27b-3p, mmu-miR-28a-5p, mmu-miR-290a-5p, mmu-miR-291a-3p, mmu-miR-291a-5p, mmu-miR-291b-3p, mmu-miR-291b-5p, mmu-miR-292a-5p, mmu-miR-294-3p, mmu-miR-295-3p, mmu-miR-297a-5p, mmu-miR-297b-3p, mmu-miR-297b-5p, mmu-miR-297c-5p, mmu-miR-298-5p, mmu-miR-29b-1-5p, mmu-miR-29b-3p, mmu-miR-29c-3p, mmu-miR-301a-3p, mmu-miR-301b-3p, mmu-miR-302a-3p, mmu-miR-302b-3p, mmu-miR-302d-3p, mmu-miR-3058-5p,
mmu-miR-3063-3p, mmu-miR-3064-3p, mmu-miR-3064-5p, mmu-miR-3065-5p, mmu-miR-3067-5p, mmu-miR-3070-2-3p, mmu-miR-3070-3p, mmu-miR-3072-3p, mmu-miR-3073a-5p, mmu-miR-3074-2-3p, mmu-miR-3085-3p, mmu-miR-3086-3p, mmu-miR-3087-3p, mmu-miR-3088-3p, mmu-miR-3089-5p, mmu-miR-3097-3p, mmu-miR-3098-3p, mmu-miR-3098-5p, mmu-miR-3099-3p, mmu-miR-30a-5p, mmu-miR-30b-5p, mmu-miR-30c-5p, mmu-miR-30d-5p, mmu-miR-30e-5p, mmu-miR-31-5p,
mmu-miR-3100-3p, mmu-miR-3105-3p, mmu-miR-3110-5p, mmu-miR-3113-5p, mmu-miR-324-3p, mmu-miR-329-3p, mmu-miR-331-3p, mmu-miR-335-3p, mmu-miR-338-3p, mmu-miR-339-5p, mmu-miR-340-5p, mmu-miR-342-3p, mmu-miR-342-5p, mmu-miR-343, mmu-miR-344-3p, mmu-miR-344f-5p, mmu-miR-345-3p, mmu-miR-3470a, mmu-miR-3470b, mmu-miR-3473a, mmu-miR-3473c, mmu-miR-34a-5p, mmu-miR-34b-5p, mmu-miR-34c-5p, mmu-miR-3572-3p,
mmu-miR-362-3p, mmu-miR-362-5p, mmu-miR-370-3p, mmu-miR-374b-5p, mmu-miR-375-3p, mmu-miR-376c-3p, mmu-miR-377-3p, mmu-miR-378a-3p, mmu-miR-381-3p, mmu-miR-384-5p, mmu-miR-3964, mmu-miR-421-5p, mmu-miR-425-5p, mmu-miR-429-3p, mmu-miR-433-3p, mmu-miR-448-5p, mmu-miR-449a-5p, mmu-miR-449b, mmu-miR-449c-5p, mmu-miR-451a, mmu-miR-452-3p, mmu-miR-452-5p, mmu-miR-465a-5p, mmu-miR-465b-5p, mmu-miR-465c-5p,
mmu-miR-466a-3p, mmu-miR-466a-5p, mmu-miR-466b-3p, mmu-miR-466c-3p, mmu-miR-466d-3p, mmu-miR-466d-5p, mmu-miR-466e-3p, mmu-miR-466e-5p, mmu-miR-466f-3p, mmu-miR-466f-5p, mmu-miR-466i-3p, mmu-miR-466i-5p, mmu-miR-466k, mmu-miR-466l-5p, mmu-miR-466m-3p, mmu-miR-466n-3p, mmu-miR-466o-3p, mmu-miR-466p-3p, mmu-miR-466p-5p, mmu-miR-466q, mmu-miR-467a-5p, mmu-miR-467f, mmu-miR-467g, mmu-miR-494-3p, mmu-miR-495-3p,
mmu-miR-497a-5p, mmu-miR-503-5p, mmu-miR-5101, mmu-miR-511-3p, mmu-miR-5110, mmu-miR-5113, mmu-miR-5125, mmu-miR-5127, mmu-miR-541-5p, mmu-miR-542-3p, mmu-miR-544-3p, mmu-miR-546, mmu-miR-568, mmu-miR-582-5p, mmu-miR-590-5p, mmu-miR-665-3p, mmu-miR-666-3p, mmu-miR-669b-5p, mmu-miR-669c-3p, mmu-miR-669d-5p, mmu-miR-669f-3p, mmu-miR-669g, mmu-miR-669h-3p, mmu-miR-669k-3p, mmu-miR-669m-3p,
mmu-miR-672-3p, mmu-miR-681, mmu-miR-683, mmu-miR-686, mmu-miR-687, mmu-miR-692, mmu-miR-693-5p, mmu-miR-694, mmu-miR-697, mmu-miR-7001-3p, mmu-miR-704, mmu-miR-706, mmu-miR-709, mmu-miR-712-5p, mmu-miR-717, mmu-miR-721, mmu-miR-741-3p, mmu-miR-743a-3p, mmu-miR-743b-3p, mmu-miR-758-3p, mmu-miR-761, mmu-miR-7a-1-3p, mmu-miR-7a-2-3p, mmu-miR-7a-5p, mmu-miR-7b-5p,
mmu-miR-871-3p, mmu-miR-874-3p, mmu-miR-875-3p, mmu-miR-876-5p, mmu-miR-881-3p, mmu-miR-882, mmu-miR-883a-3p, mmu-miR-883a-5p, mmu-miR-883b-3p, mmu-miR-9-5p, mmu-miR-92a-3p, mmu-miR-99b-5p
